Organism: Mus musculus
Source: miEAA, miRWalk Organs mature

microRNAs (5):
mmu-miR-128-3p, mmu-let-7a-5p, mmu-miR-125b-5p, mmu-let-7e-5p, mmu-miR-125a-5p

microRNA set: Ectoderm
